NFATC1 (nuclear factor of activated T cells 1)
Homo sapiens, ChIP-Atlas target genes

Method: ChIP-seq peaks within 5 kb of the transcription start site, averaged over public experiments; at most 1,000 genes are listed

Genes ranked by mean peak score (1000):
POLDIP3 TMEM107 WDR74 TTI2 CCDC200 PTPN6 C12orf57 GSTA4 SIRT4 SRSF7 GADD45B ZNFX1 ZBTB4 SLC35G6 POLR2A RGS2 NUFIP2 PNP ZC3H10 RPL41 B2M TUBB4B DNAJB4 FTL PARP2
ARL6IP1 MTRNR2L8 NXF1 ING1 JUNB DDIT4 HEXIM1 GTF2A1 VAMP1 ZBTB37 INTS6 RPLP1 MTRNR2L2 MSH3 DHFR H4C15 H4C14 SLC3A2 PRDX1 HNRNPAB EIF4A2 RSRP1 DLL4 HNRNPH1 UBB
TAF12 FUS H4C12 JUN SERPINE1 DDX3X TM4SF1 FSCN1 ZCWPW1 MEPCE PPP1R15A H4C3 H1-6 IER5 TUBA1A EEF1A1 RPS29 FAM43A TNFRSF10D PLEKHA4 EIF4A3 JPT1 ATF3 SOX4 KANSL2
HSP90AB1 TRAF7 EIF4G2 SAV1 BTG1 IFRD1 FAM53C CDC25C BTG2 SNAI1 POLR3D ATP2B1 RCC1 MAT2A DNAJB1 UGP2 MDM2 CALCRL SERPINB9 H4C11 TRA2B SLC1A5 CITED2 H3C15 H3C14
H2AC19 H2AC18 MTRFR RPL12 LRSAM1 DUX4 HNRNPA2B1 CBX3 ID2 FRG2 THBS1 HEATR5A GLUL TMEM259 CNN2 H3-3B GTF2B ADORA2A RPL3 DNAJC25-GNG10 DNAJC25 HSPA1B BRD2 SRSF2 MFSD11
TSC22D1 IMPDH2 TMEM238 RPL28 PLK2 KDM4A RPS6 CALM2 PNRC1 ASH1L NRP2 MAN1A1 EDN1 PFKFB3 AMD1 SRSF3 H1-10 TRIB1 CDKN1A SRRM1 RPLP0 NEU1 TOB2 H4C1 RPL15
NKIRAS1 FRG2C SERTAD1 CSKMT C11orf98 NET1 PARK7 NABP1 RPS8 HSPA1L HSPA1A STX10 IER2 ADM UNK CLU SDCBP SLC16A1 MBD6 DDIT3 COL23A1 NDUFAF3 GDF15 DALRD3 FLNA
ZNF286A RPL5 CCDC80 RPL22L1 H2AX SRSF5 H3C1 H1-1 APTX CLTA OAT BTRC H1-2 SMG6 GTPBP6 SKP1 SNX14 CALM1 CDC37L1 PSAP HPS5 GTF2H1 ARL15 NAT10 TRMO
TCTA RHOA KDM2A SYCE2 TAX1BP3 EMC6 RND1 PITRM1 RAB11A HSPB1 TERF1 RPS12 FER DNAJA1 TOB1 XPO5 POLH SPARC DUSP1 EFNB1 STRAP CSRNP2 FYRD1 SRSF6 DEPP1
MAD2L1BP PLAG1 HSPA5 CHCHD7 OAZ1 SUN1 RPL10A MYLIP AFF1 GLS RCAN1 ZFP36L1 CEMIP2 TUBA1B TNRC6B MYL6 WDR4 RHOB ID1 ITPR1 CTNNB1 TAF1D CCS CCDC87 BKGD
PRRG2 NOSIP STOM JMJD1C CYCS LOXL2 TBC1D22A GRPEL1 RPS27 RAB13 UGDH NEDD9 RND3 GPHRA FOS CLK1 P4HA1 TUT1 YWHAG ADAP1 HYCC1 LMNA KCNJ2 FN1 C5orf15
RPL24 PMAIP1 TRA2A RPL6 HSP90B1 VIM RABGGTB NR3C2 ACTB UBC SCAMP3 SGK1 RPS2 IER3 FLOT1 NDRG1 BZW2 ANKMY2 KDM4C PABPC1 SLFN11 ARHGEF3 ZFP36 ACTR3 LAMA4
PRMT9 SOD1 RPL17-C18orf32 RPL17 CSNK1G3 PTS RPL9 LIAS GADD45A RPS26 PRMT2 SPAAR RNASEH2A PRDX2 DIPK2A ICE2 ALAS1 NAGK PTPN2 MKRN2OS MKRN2 RNF135 H2BC26 H2AC25 ZNF248
MAP2K7 ZNG1E RPL13A KRABD5 NUCLEOLIN ADSL SAMD4B PDGFB PTDSS1 MTERF3 ID3 C9orf85 ABHD17B TGOLN2 ATRN H4C8 GBA1 SFT2D3 PURB ARRDC3 TAF8 CCND3 CLIC4 PDCD6IP SLX1B
SLX1A BOLA2B BOLA2 PHLDA2 ZNG1C RNF151 GPX1 RIGI MYC DDT MTHFD2 C18orf32 BOLA2-SMG1P6 NBPF1 DDX5 PMS1 ORMDL1 NCEH1 MYNN ACTRT3 FADS2 KLHL12 WWTR1 POR NASP
ARL4D SLTM TRIM25 ELF1 RINT1 FAM149B1 ECD FLNB EIF4A1 CCNL1 PHACTR4 RPL13 ULBP2 PRRC2B TGM2 NUP133 EIF1 SRSF1 RPS3 KMT2E RBM34 VPS52 RPS18 B3GALT4 COPG1
ZNF18 SLC7A5 ATP5F1B NCAPG ZFAND2B GNAI3 AMACR SLC25A3 PTMA PLK3 DDHD2 RANBP2 HNRNPLL RB1CC1 CPEB2 C2CD4B HEXB MTRNR2L1 PIK3R3 WSB1 SBF2 C2orf42 C11orf65 UQCC5 NT5DC2
MED11 NEK1 SFPQ HLA-E LDHA PYGB PDHX APIP DGAT1 BRK1 TAF13 PAK1IP1 C6orf52 MYO1E TUBA1C CDC73 MAPK8IP3 RPL37 MTMR2 TINF2 TM2D1 EIF2AK3 TOGARAM1 KLHL28 H2BC8
H2AC8 DPY30 DEF6 SLC38A2 PCDH10 BPGM VIPAS39 RARS1 AHSA1 ZNF546 GSTP1 DRG1 SULT1A4 SULT1A3 HSDL2 GPN1 CCDC121 DDX19A BORCS5 HMGCR GAPDH CYP20A1 BRMS1L RPL31 USP8
HBEGF PPAN-P2RY11 PPAN LPAR5 ANGPTL6 CCN2 RPL38 CHD2 TMEM183A CAVIN1 TSG101 STAU1 DDX27 RBKS BABAM2 KDR VCL TIPARP PTGS2 TRAFD1 ORC5 RPL7A MED22 PPP1R2 MDP1
CHMP4A RPS15 OTUD7B RPL27A AHCTF1 WDR48 SCN11A RBBP5 GRN UBR4 ASCC1 ANAPC16 TMEM242 FNTA LIN7C SPTY2D1 MTF2 GOLGB1 FZD8 PAF1 ADH5 H3C13 H2BC18 MCTP1 INTS13
H2AZ1 FGFR1OP2 DNAJB14 THADA STK17B PBLD HNRNPH3 TNPO1 RGPD8 RGPD6 RGPD5 RABIF LATS1 LASP1 H2BC21 H2AC21 H2AC20 THBD ZSWIM7 TTC19 PTPRA ATP1A1 WASHC4 SGF29 CNOT11
ARL4A WDR1 STK38 RNF149 CUL5 TASOR SIAH2 GSTT2B GSTT2 ZNF254 RETSAT PAIP2 ARF4 GTF3C6 SLFN5 CCDC126 TRAPPC11 RWDD4 POMZP3 MAMDC2 H3C11 H1-5 UBE2D3 KIAA1191 KANSL1
ARL10 SDE2 KIAA0513 PRPSAP2 CLCN3 ZNF398 TRIAP1 SOX13 RBM4 RRN3 ZNF548 PCNA ITGAV GPHRB THNSL1 DYNLL1 CBR4 HECTD2 TATDN1 NDUFB9 RLIG1 RPS24 POLR3A PIK3C2A JAG1
TFRC RPL37A RBM7 C11orf71 NPC1 LRIF1 EEF2 HM13 LOC102724652 CRYAA TMEM223 TMEM179B RBMX KMT5B ZNG1F ARIH1 UGT1A3 SEC31A WDR33 KRABD2 CCT2 PDK1 DCPS CISD2 TOR1AIP2
TOR1AIP1 USP42 LUC7L2 FBXW11 SAXO1 RRAGA TSTD3P SELENOT RSBN1L LGMN ZNF425 SLC30A6 H2BC4 H2AC6 BAIAP2 UBE2S CEP68 SLC30A9 HERPUD1 SUMF2 SDHAF1 ZNF92 MACIR H4C2 H3C2
RPS7 NGLY1 SRA1 SAP30 RAB33B POLG PGM2 IDI1 ABCC10 MFAP3 FAM114A2 STXBP3 NARF MRPS28 SDC4 TCIM RAB18 LMO4 EHD1 AFG2B RNF34 GATM UBQLN1 DYNLT1 PSPC1
TPT1 PROX1 TBL3 RPL23 HNRNPA1 CBX5 USP47 UBAP1 ABL2 NFE2L1 FAM174A ALDOA SPPL2A PTPN23 LTA4H S100A13 SRP54 TMBIM6 CCSER1 TMEM138 STARD4 CYB561A3 KLHL7 ANO10 ABHD5
RASA1 URGCP UBE2D4 HSPA2 EMSY COMMD6 PSMB2 POLR3G MBLAC2 IRF2BP2 CBY3 MRPL10 LRRC46 PHAF1 TGDS IER5L H4C4 ACSL3 TLE3 H4C16 H2AJ COA6 EZR H4C5 H2BC7
ZCCHC9 USP48 RBM14-RBM4 RBM14 LBH TMEM170A H2BC12 H2AC12 KCTD5 MLF2 HIVEP2 DIMT1 TTC17 TMED7-TICAM2 TMED7 RUFY1 H2BC6 CAVIN2 RPUSD4 NOP2 SIRAL1 STXBP4 HECTD1 COX11 RBM19
CBLB MAPK1IP1L LY6G6F-LY6G6D LY6G6F ABHD16A ZBTB45 SCFD1 LRCH3 ZNG1B PIGF HMGCS1 CRIPT ZNF627 SPRYD3 ZNHIT2 PPME1 OTULIN LRFN3 HNRNPC FAU C2CD3 RNF139 PSMD8 MYO1D POLR2C
EIF5 POLG2 MITD1 MED17 SHANK3 MRPS18C KITLG HELQ TOMM5 H2BC5 H1-4 BRMS1 B4GAT1 SPATA7 UFL1 TMEM116 ERP29 SYNCRIP LZTR1 HMGA1 USP15 H4C7 H3C7 H2BC9 AARSD1
VPS26B RPL7 RDH10 NCAPD3 GPX4 MAK16 HSPA8 SLC24A1 INTS14 MARCHF6 LENG8 AKAP1 C1QTNF6 APC ZCCHC17 TXNDC17 TOP1 SNRNP40 RPS10-NUDT3 RPS10 KIAA0753 VPS33A H2BC11 H2AC11 H3C12
H2BC17 H2AC17 SFXN3 PDZD7 EXT1 RPL36AL MGAT2 TTPAL CCDC66 PACSIN2 HDAC4 YY1AP1 TAF5 DAP3 CTR9 ARHGAP39 ZNF23 STAM2 NRBF2 PCNX4 FAM227B ZBED8L DTWD1 RC3H1 ATP5IF1
APLP2 SLC19A2 GNE CRLS1 SLC12A6 RPAP2 GLMN MAFB RERE ARIH2 YARS2 NAA80 HYAL3 HYAL1 APMAP RPL39 MYL12A CDK13 CALD1 TRIP4 RPL36 SLC60A2 ATP10D MRPL53 BAMBI
PRKRIP1 MSRA LRRC57 HAUS2 GTPBP10 PHF23 NUTM1 NOP10 ESM1 DVL2 SLC35A5 NLRP1 NDUFV3 MKNK1 CHD8 ATG3 RAD51AP1 NECAP1 FERRY3 RBM12 CTSC CPNE1 ABI1 GGCX CCDC174
TNFRSF10B KIF18B C1GALT1 RIOX1 ESYT2 COX14 UBL7 ZNG1A BMPR2 SMIM14 CCDC88A TAX1BP1 DDX56 PTPN11 WDR47 PDCD7 BSDC1 THAP9 TEFM OXSM LSM12 G6PC3 TMEM18 SSU72 ITM2B
FOXO3B TYW1B PTPN1 ATF4 ATAT1 THBS4 SDHC SCAMP2 MTX3 MPZ FGGY EPHA4 SNRPB RHBDD1 RABGEF1 MRM1 DUT XRN2 THAP5 RGS3 NPM1 DNAJB9 PMS2 PHTF1 HNRNPA0
AIMP2 RIDA POP1 NGRN COL3A1 RAP1B NCOA7 BRAP ACAD10 BAZ1A PPIH FUBP1 CCDC134 S100A1 PYROXD2 POLR1F FOXN2 AKNA NDUFAF1 SAP18 ATG5 TMOD3 RABGAP1L ZNF706 MIDN
INTS12 GSTCD ERN1 SIRT1 KCTD7 H4C13 ANKRD13C WDR81 TAF15 ZNF584 STAP1 RC3H2 PCDH17 MTF1 DNAAF11 WDR76 MPDU1 MFAP1 LOC100996842 ESRP2 CD68 VPS37A USPL1 TPI1 THAP6
